ZBTB7B (zinc finger and BTB domain containing 7B)
Homo sapiens, ChEA3 tissue library, innate immunity

Content: genes co-expressed with the factor in samples of this tissue

Co-expressed genes (300):
SH3BP1, CSNK1G2, RXRA, DCAF15, WDTC1, MYO1F, GMIP, INPPL1, ATF6B, GRK2, BRPF1, UNC13D, DNM2, GNAI2, TLN1, SPI1, FMNL1, NACC1, TGFB1, WAS, ZYX, TFE3, ZNF384, PITPNM1, PACSIN2,
TRAF7, ARHGEF1, TSC22D4, LDB1, TOR4A, TBC1D10B, CAMTA2, ZNF646, FOXO4, DGKZ, PRR12, APOBR, C2CD2L, ARAP3, SPINT1, PPP6R1, STAT6, CHPF2, MAP2K7, LASP1, RNF44, ARAP1, ATP2A3, LRP10, SIRPA,
DOK3, PRKACA, GRK6, ANKRD13D, ARRB2, TRAPPC14, RPS6KA1, BAG6, PRKCD, IQSEC2, SH3BP2, CIC, RAD23A, ERF, SSH3, AP2A1, NIBAN2, MICAL2, WWP2, INO80E, MED12, PXN, IL17RA, NFIC, HDAC7,
TMEM164, FOXP4, EHBP1L1, PPM1M, ZNF710, CARD8, TMEM127, CASS4, RAPGEF1, LRCH4, SH2B1, OGG1, SYVN1, POLD1, ESRRA, SUFU, MAP1S, KDM5C, ARHGEF40, PDLIM7, PNPLA6, TIRAP, ARHGAP30, RREB1, PLCB3,
NCKAP5L, CC2D1A, SPHK2, FAM78A, SLC16A3, PTPN7, ZDHHC3, GPSM3, MBD1, PPAN-P2RY11, CTD-3214H19.4, MAP4K2, MAP3K11, MOGS, GGA3, TYK2, SLC9A1, ZBTB7A, CSK, ATP11A, RFX1, ZNF865, TRERF1, RAB1B, CLCN7,
CICP16, NDST1, MAPKAPK3, PLCB2, TRAPPC12, DNAJC5, CMTM1, WIPI2, MTATP6P1, LIMK1, MYPOP, PPP1R12C, C15orf62, DIAPH1, NKIRAS2, WIPF1, ARRB1, CSF1R, MT-CO2, ACTN4, MPZ, STXBP2, TRIM8, FBRS, CAPN1,
CPSF1, CORO1B, NOP9, NCKAP1L, KIAA2013, USP4, DENND4B, PRR13, JSRP1, TGFBR2, KMT2D, MZF1, HMGXB3, SEC16A, WASF2, MBOAT7, COLGALT1, DPP9, FERMT3, ATG2A, CARD6, SLC39A1, RP11-291L22.9, DAP, ANXA11,
QSOX1, AP2M1, MAPK14, PPP1R18, PRR14, MAN2B1, RP11-206L10.2, TMC6, SP1, CERS2, PCNX3, WDR81, MCM3AP, UBALD1, PHF12, IKBKB, VDR, PSD4, NUTM2D, ABCC3, ACIN1, TADA3, ZSWIM4, VASP, ZNF768,
CLN3, CTDSP1, BCKDK, FURIN, PCBP1, ATP6V0C, TAF10, ZXDC, TMEM94, SLC12A6, KCNAB2, DNMT1, MED22, VPS37C, CRTC2, BAHD1, SMARCD2, PLIN3, AC012358.4, ZBTB47, RAB43, PLXNB2, IKBKE, RAB5C, PIP5K1C,
PNKD, PTPA, RASAL3, TSPAN17, CEBPA, GGA1, AL589743.1, SUN2, CSRP1, PTPRE, ATXN2L, INO80B, POLR2J3, PGAP6, SLC4A2, MBD4, CHST11, FAM157A, DOCK5, SASH3, EXOC3, SZRD1, GRB2, PTPN6, TUBGCP2,
TMEM214, PLXND1, OLIG2, XRCC1, SIPA1, MT-ND1, SLAMF8, AP3D1, FHL3, PFN1, RP11-805F19.4, KCNE3, ARF3, TAOK2, SLC12A9, RAC2, GSK3A, RAB40C, CSNK2B, CD226, TMC8, FBXL19, LRP5L, CMTM3, SRPRA,
EGR2, ITPRIP, ARHGEF2, RP11-274B21.2, MBP, MID1IP1, WBP2, FCHSD1, RNPEP, ATG9A, RAVER1, PLEKHO2, OR7E94P, QRICH1, RAB31, MBD6, TMEM250, STRADA, CPT2, GAS2L1, IRF3, CES2, ABHD8, VPS11, NMT1
